Organism: Schizosaccharomyces pombe
Source: Gene Ontology annotations
Aspect: biological process
Evidence codes: IC inferred by curator; IEA electronic annotation

Genes annotated directly (2):
- guk1 (guanylate kinase): involved in, IC; IEA
- gua2 (GMP synthase Gua2): involved in, IEA

Further genes annotated to more specific terms (3):
gua1, hpt1, ura1

GO term: GMP metabolic process
The chemical reactions and pathways involving GMP, guanosine monophosphate.
Identifier: GO:0046037
Synonyms: GMP metabolism
Parent terms: is a purine ribonucleotide metabolic process; is a purine ribonucleoside monophosphate metabolic process
Child terms with annotated genes: GMP biosynthetic process (4)
